Gene set: short tongue
Species: Mus musculus (genes given as human orthologs)
Database: Harmonizome dataset MGI Mouse Phenotype Associations 2023
Description: decreased length of the mobile mass of muscular tissue and surrounding epithelial tissue occupying the cavity of the mouth and forming part of the floor (Medical Subject Headings)
Set type: phenotype
Association: gene-phenotype associations from phenotyping studies of knockout mice
Measurement: association by various assays depending on phenotype

Genes (8):
- B9D2 (B9 domain containing 2)
- BDNF (brain derived neurotrophic factor)
- CYP51A1 (cytochrome P450 family 51 subfamily A member 1)
- MORC2 (MORC family CW-type zinc finger 2)
- PITX1 (paired like homeodomain 1)
- PRICKLE1 (prickle planar cell polarity protein 1)
- SATB2 (SATB homeobox 2)
- SH3PXD2A (SH3 and PX domains 2A)
